Set: RPS6KA1
Species: Homo sapiens
Database: Harmonizome dataset Pathway Commons Protein-Protein Interactions
Description: ribosomal protein S6 kinase, 90kDa, polypeptide 1. This gene encodes a member of the RSK (ribosomal S6 kinase) family of serine/threonine kinases. This kinase contains 2 nonidentical kinase catalytic domains and phosphorylates various substrates, including members of the mitogen-activated kinase (MAPK) signalling pathway. The activity of this protein has been implicated in controlling cell growth and differentiation. Alternate transcriptional splice variants, encoding different isoforms, have been characterized. [provided by RefSeq, Jul 2008] (NCBI Entrez Gene Database, 6195)
Link: http://www.ncbi.nlm.nih.gov/gene/6195
Set type: interacting protein
Association: protein-protein associations from low-throughput or high-throughput protein-protein interaction data
Measurement: association by data aggregation

Genes (1327):
AAK1, AARS1, ABCD1, ABCD3, ABI1, ABL1, ABL2, ABR, ACACA, ACAP2, ACLY, ACOT8, ACOX1, ACOX3, ACSF2, ACTB, ACTG1, ACTG2, ACTL6A, ACTN1, ACTN2, ACTN3, ACTN4, ACVR1, ACVR1B,
ACVR2B, ADAM28, ADCK1, ADK, ADRM1, AFF4, AFG3L2, AGK, AGPAT5, AGRN, AHCY, AHNAK, AHRR, AIMP1, AIMP2, ALAD, ALB, ALDH18A1, ALDH1L2, ALDH2, ALDH3A2, ALDOA, ALPK3, ALYREF, ANAPC5,
ANAPC7, ANKFY1, ANP32A, ANXA1, ANXA2, ANXA6, ANXA9, AP1B1, AP1S1, AP2A1, AP2A2, AP2B1, AP2M1, AP3B1, AP3D1, AP3M1, AP3S1, APEH, APOB, APPL2, ARAF, ARAP3, ARCN1, ARF6, ARFGEF1,
ARFGEF2, ARFRP1, ARG1, ARHGAP1, ARHGAP17, ARHGAP18, ARHGAP4, ARHGAP8, ARHGEF1, ARHGEF10L, ARHGEF2, ARHGEF26, ARHGEF7, ARL15, ARL2, ARL5A, ARL6IP1, ARL8B, ASAH1, ATAD1, ATAD3A, ATAD3B, ATAD3C, ATF2, ATG3,
ATG7, ATL3, ATM, ATP1A1, ATP1A2, ATP1A3, ATP1A4, ATP2A1, ATP2A2, ATP2A3, ATP2B1, ATP2B2, ATP2B3, ATP2B4, ATP4A, ATP5F1A, ATP5F1B, ATP5F1C, ATP6V0C, ATP6V1A, ATP6V1B2, ATP6V1C2, ATP6V1D, ATP6V1E1, ATP6V1H,
ATR, ATXN10, ATXN3, AURKA, AURKB, AZI2, BABAM2, BAD, BAG6, BAIAP2, BCAP31, BIN1, BLK, BLOC1S1, BLOC1S2, BLOC1S4, BMP2K, BMPR1A, BNIP1, BRAF, BRD3, BRD4, BTK, BUB3, BZW2,
C2CD5, CAB39, CAD, CALCOCO2, CALM1, CALR, CAMK1D, CAMK2A, CAMK2B, CAMK2D, CAMK2G, CAMKK2, CAND1, CANX, CAP1, CAPN1, CAPN2, CAPRIN1, CAPZA1, CARD9, CARHSP1, CARS1, CASK, CASP7, CAT,
CAVIN1, CCNH, CCNT1, CCT2, CCT3, CCT4, CCT5, CCT6A, CCT7, CCT8, CDC23, CDC25A, CDC25B, CDC25C, CDC37, CDC42, CDC42BPB, CDC42BPG, CDC42SE2, CDC5L, CDIPT, CDK1, CDK11A, CDK11B, CDK12,
CDK13, CDK2, CDK3, CDK4, CDK5, CDK7, CDK9, CDKN1B, CEBPB, CFL1, CHEK1, CHI3L1, CHLSN, CHMP2A, CHMP6, CHP1, CHUK, CIB1, CIC, CISD2, CKAP4, CKAP5, CLASP2, CLCN7, CLGN,
CLK1, CLK3, CLN5, CLPB, CLTA, CLTC, CNDP2, CNOT10, CNOT11, CNOT3, COG3, COG4, COG5, COL8A1, COLGALT1, COPA, COPB1, COPB2, COPE, COPG1, COPG2, COPZ1, COQ8A, CORO7, CPLX1,
CPSF6, CPT1A, CREB1, CREBBP, CSDE1, CSE1L, CSK, CSNK1A1, CSNK1A1L, CSNK1D, CSNK1E, CSNK1G1, CSNK1G2, CSNK1G3, CSNK2A1, CSNK2A2, CSNK2B, CSTF3, CTPS1, CTPS2, CTSA, CTTN, CUL4A, CUL4B, CUX1,
CYFIP1, CYFIP2, CYRIA, CYRIB, DAPK1, DARS1, DCD, DCK, DCTN2, DCTPP1, DDAH2, DDB1, DDOST, DDR1, DDX17, DDX20, DDX21, DDX5, DEPTOR, DGKQ, DHCR24, DHCR7, DHX15, DHX9, DIAPH1,
DLAT, DLST, DNAJA1, DNAJA2, DNAJC10, DNAJC13, DNAJC9, DNM1, DNM1L, DNM2, DNM3, DOCK1, DOCK5, DOCK8, DOK1, DOK2, DOP1B, DPYSL2, DSC1, DSG1, DSP, DST, DTNBP1, DUSP3, DYNC1H1,
DYNC1I2, DYNC1LI1, DYNC1LI2, DYNLL1, DYNLRB1, DYRK1A, ECPAS, ECSIT, EEA1, EEF1D, EEF1G, EEF2, EEF2K, EFTUD2, EGFR, EHD1, EHD4, EIF2AK1, EIF2AK2, EIF2AK4, EIF3A, EIF3B, EIF3C, EIF3D, EIF3E,
EIF3F, EIF3G, EIF3H, EIF3I, EIF3J, EIF3L, EIF4A1, EIF4A2, EIF4B, EIF4G1, EIF4G3, EIF4H, ELAVL1, ELMO2, ELMO3, ENAH, ENO1, EPB41L2, EPB41L5, EPHA2, EPHA5, EPHA7, EPHB1, EPHB2, EPHB3,
EPHB4, EPPK1, EPRS1, ERBB2, ERBB3, ERBIN, ERGIC1, ERGIC2, ERGIC3, ERLIN1, ERLIN2, ESR1, ESYT1, ESYT2, ETV1, EWSR1, EXOC1, EXOC2, EXOC3, EXOC4, EXOC5, EXOC6, EXOC7, EXOC8, EXOSC10,
EXPH5, EZR, FAF2, FAM120A, FAR1, FASN, FBXO22, FDFT1, FER, FERMT1, FES, FGD3, FGD4, FGFR1, FGR, FIG4, FKBP8, FLG2, FLII, FLNA, FLNB, FNBP1L, FOS, FRYL, FUS,
FYN, G3BP1, GADD45GIP1, GAK, GALC, GALK1, GANAB, GAPDH, GAPVD1, GARS1, GART, GBA1, GBF1, GBP2, GCN1, GDI2, GEMIN4, GEMIN5, GFPT1, GFPT2, GINS2, GM2A, GMFB, GMPS, GNA11,
GNA12, GNA13, GNAI2, GNAI3, GNAL, GNAO1, GNAQ, GNAS, GNAT3, GNL3, GNS, GOLGA2, GOLGA7, GOLGB1, GOLIM4, GOLPH3, GOLPH3L, GOLT1B, GOPC, GOSR1, GOSR2, GPRC5A, GRAMD1A, GRB2, GRK2,
GRK3, GRN, GRTP1, GRWD1, GSK3A, GSK3B, GSN, GSR, GTF2I, GTPBP1, GYS1, H1-1, H4C6, HACD3, HADHA, HADHB, HARS1, HAT1, HAUS1, HAUS3, HAX1, HCK, HDAC1, HDAC6, HEATR3,
HEBP1, HGS, HIP1, HIP1R, HIPK1, HLA-B, HMGB1, HNRNPA1, HNRNPA2B1, HNRNPA3, HNRNPAB, HNRNPC, HNRNPD, HNRNPDL, HNRNPF, HNRNPH1, HNRNPK, HNRNPL, HNRNPM, HNRNPR, HNRNPU, HNRNPUL1, HNRNPUL2, HOOK1, HOOK2,
HRNR, HSD17B4, HSP90AA1, HSP90AA2P, HSP90AA4P, HSP90AB1, HSP90AB2P, HSP90AB4P, HSP90B1, HSPA1B, HSPA4, HSPA5, HSPA8, HSPA9, HSPB1, HSPD1, HSPH1, HTATSF1, HTT, IARS1, IDH1, IDH2, IDS, IGF1R, IGF2BP1,
IGF2BP3, IKBIP, IKBKB, IKBKE, IKBKG, ILF2, ILF3, ILK, ILKAP, IMMT, IMPDH2, INPPL1, INSR, IPO5, IPO7, IPO8, IPO9, IQGAP1, IRF9, IST1, ITGB2, ITGB4, ITPK1, JAK1, JAK2,
JUN, JUP, KARS1, KCTD12, KHDRBS1, KHSRP, KIF11, KIF5A, KIF5B, KIF5C, KIT, KLB, KLC1, KLC2, KLC4, KNTC1, KPNB1, KRT1, KRT10, KRT13, KRT14, KRT15, KRT16, KRT17, KRT18,
KRT19, KRT2, KRT4, KRT5, KRT6A, KRT6B, KRT7, KRT73, KRT77, KRT78, KRT8, KRT80, KRT9, KTN1, KYNU, L1CAM, LAMB2, LAMP1, LAMP2, LAMTOR3, LANCL1, LARP1, LARP4B, LARS1, LCP1,
LDHA, LDHB, LEMD3, LGALS3BP, LIMA1, LIMK1, LIMK2, LIN7C, LMAN2, LMNA, LPCAT1, LPCAT2, LRBA, LRPPRC, LRRC8C, LSG1, LSM14A, LYN, LYZ, M6PR, MAD2L1, MAGI1, MAP1B, MAP1S, MAP2K2,
MAP2K3, MAP2K4, MAP3K11, MAP3K2, MAP3K3, MAP3K4, MAP3K8, MAP4K2, MAP4K5, MAPK1, MAPK13, MAPK14, MAPK15, MAPK3, MAPK6, MAPK7, MAPK8, MAPK9, MAPKAPK2, MAPT, MARK1, MARK2, MARK3, MARK4, MARS1,
MASP1, MASTL, MATR3, MCM2, MCM4, MCM6, MDN1, MELK, MET, METTL1, MITF, MLEC, MLLT1, MNAT1, MOB1B, MOGS, MON2, MOSPD2, MPP1, MRE11, MSH2, MSH6, MTA2, MTOR, MTREX,
MVB12A, MVD, MVP, MXD1, MYBBP1A, MYH9, MYL6, MYO1E, MYO1F, MYO6, MYOF, NAAA, NAGLU, NAP1L1, NAPA, NAPG, NAT10, NCAPG, NCK2, NCKAP1L, NCSTN, NDRG2, NDUFS1, NEDD1, NEDD8,
NEK11, NEK6, NEK9, NEU1, NF1, NF2, NFKBIA, NIBAN1, NIBAN2, NIP7, NKIRAS2, NLK, NOMO1, NONO, NOP2, NPEPPS, NPM1, NQO2, NR4A1, NR4A2, NR4A3, NRAS, NRDC, NSF, NSUN2,
NTRK1, NUAK1, NUCLEOLIN, NUDC, NUMA1, OGDH, OGDHL, OLA1, OPLAH, OSBP, OSBPL11, OSBPL3, OSBPL8, OTULINL, OXSR1, PABPC1, PABPC3, PABPC4, PACSIN2, PAICS, PAK4, PCBP1, PCBP2, PCTP, PCYOX1,
PDCD4, PDCD6IP, PDE4A, PDHA1, PDHB, PDIA4, PDIA6, PDPK1, PDS5A, PDS5B, PDZD8, PEPD, PFKL, PFKP, PGAM5, PGD, PHAX, PHB1, PHGDH, PHKG2, PHLDA2, PHLDA3, PICK1, PIGK, PIK3C2A,
PIK3R1, PIK3R4, PIM1, PIP4K2C, PITPNA, PITPNM1, PKM, PKMYT1, PKN1, PKN2, PKN3, PLA2G4A, PLAA, PLEC, PLEK2, PLEKHA1, PLEKHF2, PLIN3, PLK1, PLK4, PLOD1, PLS1, PLS3, PMF1, POLD1,
POLR1A, POLR1C, PPA2, PPIA, PPL, PPM1B, PPM1G, PPP1CA, PPP1CB, PPP1CC, PPP1R3A, PPP2CB, PPP2R1B, PPP2R2A, PPT1, PRDX1, PRKAA1, PRKAA2, PRKAB1, PRKAB2, PRKACA, PRKACB, PRKAG1, PRKAG2, PRKAR2A,
PRKCA, PRKCB, PRKCD, PRKCG, PRKCQ, PRKCSH, PRKD2, PRKDC, PRMT1, PRMT5, PRPF19, PRPF4, PRPF6, PRPF8, PRR4, PSAP, PSEN1, PSMA2, PSMA4, PSMA6, PSMA7, PSMB1, PSMB4, PSMC1, PSMC2,
PSMC3, PSMC4, PSMC5, PSMC6, PSMD1, PSMD11, PSMD12, PSMD13, PSMD14, PSMD2, PSMD3, PSMD4, PSMD6, PSMD7, PTBP1, PTK2, PTK2B, PTP4A1, PTPN1, PTPN18, PTPN6, PTPN9, PUF60, QARS, RAB13,
RAB18, RAB1A, RAB1B, RAB20, RAB21, RAB25, RAB2A, RAB35, RAB3GAP2, RAB43, RAB5A, RAB5B, RAB7A, RAB8A, RAB9A, RABL2A, RAC1, RACK1, RAD50, RAF1, RALA, RALB, RAN, RANBP1, RANBP2,
RANBP3, RANGAP1, RAP1A, RAP1GDS1, RAP2B, RARS1, RB1, RBBP4, RBBP7, RBMX, RBX1, REPS1, RHEB, RHOA, RHOF, RHOG, RHOT1, RHOT2, RIC8A, RIN1, RINT1, RIPK2, RMND1, RNH1, RNPEP,
ROCK1, ROCK2, RPL10, RPL10A, RPL11, RPL12, RPL13, RPL13A, RPL14, RPL15, RPL17, RPL18, RPL18A, RPL19, RPL22, RPL23, RPL23A, RPL24, RPL27, RPL27A, RPL3, RPL30, RPL31, RPL35A, RPL37A,
RPL4, RPL5, RPL6, RPL7, RPL7A, RPL8, RPLP0, RPLP1, RPN1, RPN2, RPS10, RPS11, RPS12, RPS13, RPS14, RPS15A, RPS16, RPS18, RPS19, RPS2, RPS20, RPS21, RPS23, RPS24, RPS25,
RPS26, RPS27, RPS28, RPS29, RPS3, RPS3A, RPS4X, RPS5, RPS6, RPS6KA2, RPS6KA3, RPS6KA4, RPS6KA5, RPS6KA6, RPS7, RPS8, RPS9, RPSA, RPTOR, RRAS, RRAS2, RRBP1, RRM1, RSU1, RUFY1,
RUVBL1, RUVBL2, S100A8, S100A9, SACK1A, SACK1H, SACM1L, SART3, SCAMP1, SCAMP2, SCAMP3, SCAMP4, SCARB2, SCCPDH, SCFD2, SCYL1, SDF4, SDHA, SEC16A, SEC22B, SEC23B, SEC31A, SEC61A1, SEC61B, SEC61G,
SEC63, SEL1L, SELENBP1, SEPTIN10, SEPTIN11, SEPTIN2, SEPTIN7, SEPTIN8, SEPTIN9, SERBP1, SERPINB12, SERPINB8, SERPINH1, SF3A1, SF3B1, SF3B2, SF3B3, SF3B4, SFPQ, SFT2D2, SFXN3, SGK1, SGK3, SGPL1, SH2D3A,
SH3BP1, SH3GL2, SH3GLB1, SH3GLB2, SHC1, SHD, SIGMAR1, SIK2, SIK3, SKP1, SLC1A5, SLC25A12, SLC25A13, SLC25A24, SLC30A9, SLC3A2, SLC7A5, SLC9A1, SLK, SMAD2, SMAD4, SMARCA4, SMARCB1, SMC1A, SMC2,
SMC3, SMC4, SNAP23, SNAP29, SNAPIN, SNF8, SNRNP200, SNRNP40, SNRPA1, SNRPB2, SNRPD2, SNRPD3, SNRPE, SNTB2, SNX1, SNX12, SNX13, SNX14, SNX15, SNX17, SNX2, SNX27, SNX3, SNX4, SNX5,
SNX6, SNX7, SNX8, SNX9, SPC25, SPEG, SPR, SPTAN1, SPTBN1, SQOR, SQSTM1, SRC, SRF, SRP14, SRP9, SRPK1, SRPRA, SRRM2, SRSF5, SSB, STAM, STARD7, STAT1, STAT3, STAT5A,
STAT5B, STAT6, STAU1, STEAP3, STK10, STK16, STK3, STK33, STK38, STK39, STK4, STOML2, STRAP, STX12, STX17, STX18, STX3, STX4, STX5, STX7, STXBP2, STXBP3, SUB1, SUN2, SURF4,
SYK, SYNCRIP, SYNJ2BP, TAGLN2, TANK, TAOK1, TAOK3, TAP1, TAP2, TARS1, TBC1D1, TBC1D10B, TBC1D15, TBC1D17, TBC1D4, TBC1D9B, TBK1, TBKBP1, TCP1, TEC, TECR, TELO2, TESK2, TFG, TGFBR1,
TGFBRAP1, TGM3, THOC2, TIMM50, TJP2, TLK2, TLN1, TM9SF1, TMED1, TMED10, TMED2, TMED9, TMEM94, TMPO, TMX1, TNFAIP8, TNFRSF14, TNIK, TNK1, TNK2, TNPO1, TNPO2, TOB1, TOB2, TP53BP1,
TPP1, TPR, TRAP1, TRAPPC3, TRAPPC4, TRAPPC5, TRIM28, TRIP13, TSC1, TSC2, TSG101, TTC19, TTI1, TTK, TTN, TUBA1B, TUBA1C, TUBA4A, TUBAL3, TUBB, TUBB1, TUBB3, TUBB4A, TUBB4B, TUBB8,
TUBGCP2, TUFM, TXLNA, TYK2, UBA1, UBA52, UBA7, UBC, UBE3C, ULK3, UNC93B1, UPF1, UQCRC2, URGCP, USE1, USO1, USP15, USP9X, UTRN, VAC14, VAMP3, VAPA, VAPB, VARS1, VASP,
VCP, VDAC2, VPS11, VPS16, VPS18, VPS25, VPS26A, VPS28, VPS29, VPS33A, VPS33B, VPS35, VPS36, VPS37B, VPS39, VPS45, VPS51, VPS52, VRK1, VTA1, WASH2P, WASHC4, WASHC5, WDFY1, WDFY3,
WDR77, WEE1, WLS, WWC1, XPO1, XPO4, XPO7, XPOT, XRCC4, XRCC5, XRCC6, XRN2, YBEY, YBX1, YES1, YIF1A, YKT6, YWHAB, YWHAE, YWHAG, YWHAQ, YWHAZ, ZFPL1, ZMPSTE24, ZNF326,
ZW10, ZWILCH
